Organism: Caenorhabditis elegans
Source: WormEnrichr library GO Molecular Function 2018
Set type: genes annotated to a Gene Ontology molecular function

Genes (13):
pafo-1, gtf-2E1, pcf-11, elof-1, ctr-9, spt-4, tag-343, sig-7, rcq-5, tif-1A, mafr-1, elpc-4, cdc-73

Gene set: RNA polymerase core enzyme binding (GO:0043175)
